Organism: Sus scrofa
Source: Gene Ontology annotations
Aspect: biological process
Evidence codes: IEA electronic annotation

Genes annotated directly (3):
- AMTN (amelotin): involved in, IEA
- FBXO5 (F-box protein 5): involved in, IEA
- ODAPH (odontogenesis associated phosphoprotein): involved in, IEA

Further genes annotated to more specific terms (26):
ACTN3 ACVR2A ALOX5 ATP2B1 ATRAID BMP2 BMP6 BMP7 BMPR1B CCN1 CFTR ENAM FBN2 FZD9 I3L7W9 ISG15 LTF MEF2C NELL1 OSR1 PKDCC PTH PTN SLC20A2 SLC8A1
WNT6

GO term: positive regulation of biomineral tissue development
Any process that activates or increases the frequency, rate or extent of biomineral tissue development, the formation of hard tissues that consist mainly of inorganic compounds.
Identifier: GO:0070169
Parent terms: is a positive regulation of developmental process; is a regulation of biomineral tissue development
Regulates: positively regulates biomineral tissue development
Child terms with annotated genes: positive regulation of bone mineralization (23); positive regulation of tooth mineralization (5)
